Temtamy syndrome
Danio rerio, Alliance of Genome Resources disease annotations

A syndrome characterized by variable craniofacial dysmorphism, ocular coloboma, seizures, and brain abnormalities including partial or complete absence of the corpus callosum that has material basis in [zygosity of] mutation in the C12ORF57 gene on chromosome 12p13.31.

Identifier: DOID:0111621
Synonyms: C12ORF57-RELATED CONDITION; craniofacial dysmorphism-coloboma-corpus callosum agenesis syndrome; Craniofacial dysmorphism with ocular coloboma absent corpus callosum and aortic dilatation; Dysmorphism, corpus callosum agenesis and colobomas; mental retardation with or without craniofacial dysmorphism, ocular coloboma, or abnormal corpus callosum; Temtamy-Shalash syndrome
Parent terms: is a autosomal recessive disease; is a coloboma; is a syndrome; is a Agenesis of Corpus Callosum; is a Craniofacial Abnormalities
Evidence codes: IEA electronic annotation

Associated genes (1):
- grcc10 (gene rich cluster, C10 gene): implicated via orthology, IEA based on C12orf57 (Hsa)
